anatomical structure morphogenesis
Bos taurus, Gene Ontology annotations

The process in which anatomical structures are generated and organized. Morphogenesis pertains to the creation of form.

Identifier: GO:0009653
Synonyms: anatomical structure organization; morphogenesis
Parent terms: is a developmental process; part of anatomical structure development
Child terms with annotated genes: cell morphogenesis (279); morphogenesis of a branching structure (32); lymphangiogenesis (7); lens morphogenesis in camera-type eye (7); cardiogenic plate morphogenesis (1); membranous septum morphogenesis (3); outflow tract morphogenesis (31); endocardium morphogenesis (2); heart valve morphogenesis (29); cardiac chamber morphogenesis (47); establishment of tissue polarity (6); hindgut morphogenesis (1); post-embryonic animal morphogenesis (1); animal organ morphogenesis (306); body morphogenesis (10); central nervous system morphogenesis (3); hindbrain morphogenesis (11); cerebellum morphogenesis (11); rhombomere morphogenesis (1); cranial nerve morphogenesis (11); cerebellar granular layer morphogenesis (4); cerebellar molecular layer morphogenesis (2); cerebellar Purkinje cell layer morphogenesis (3); cerebellar cortex morphogenesis (9); hair follicle morphogenesis (8); appendage morphogenesis (28); tube morphogenesis (218); ascending aorta morphogenesis (1); foramen ovale closure (1); limb joint morphogenesis (2); lymph vessel morphogenesis (9); post-anal tail morphogenesis (1); anatomical structure arrangement (8); embryonic morphogenesis (183); anatomical structure formation involved in morphogenesis (344); tissue morphogenesis (199); forebrain morphogenesis (2); cell projection morphogenesis (217); anatomical structure regression (6); retina morphogenesis in camera-type eye (21); head morphogenesis (9); face morphogenesis (7); cardiac septum morphogenesis (26); developmental growth involved in morphogenesis (38); apoptotic process involved in morphogenesis (2); prostate gland stromal morphogenesis (1); iris morphogenesis (2); ciliary body morphogenesis (1); fungiform papilla morphogenesis (3); retina vasculature morphogenesis in camera-type eye (2); trabecula morphogenesis (14); renal system vasculature morphogenesis (4); kidney vasculature morphogenesis (4); ectodermal placode morphogenesis (4); nephron morphogenesis (27); comma-shaped body morphogenesis (1); S-shaped body morphogenesis (2); glomerulus morphogenesis (6); craniofacial suture morphogenesis (6); atrioventricular canal morphogenesis (2)
Aspect: biological process
Further genes annotated only to more specific terms: 838
Evidence codes: IBA biological aspect of ancestor; IEA electronic annotation

Genes annotated directly: involved in, IBA (27):
FOXL2 FOXI3 SMAD9 FOXB1 PITX3 SMAD5 FOXQ1 LOC618409 FOXB2 FOXD2 FOXI2 FOXA2 FOXL1 F1MNS7 SMAD1 FOXC2 SMAD4 SMAD2 SMAD3 PITX1 ARMC5 FOXE1 FOXD3 SMAD7 FOXA3
FOXD4 FOXE3

Genes annotated directly: involved in, IEA (33):
- HEY2 (hes related family bHLH transcription factor with YRPW motif 2)
- GLI3 (GLI family zinc finger 3)
- LRP4 (LDL receptor related protein 4)
- TBX1 (T-box transcription factor 1)
- HOXA1 (homeobox A1)
- LRRK2 (leucine rich repeat kinase 2)
- TBX6 (T-box transcription factor 6)
- ILK (integrin linked kinase)
- MMP14 (matrix metallopeptidase 14)
- PLXNA2 (plexin A2)
- LHX1 (LIM homeobox 1)
- COL18A1 (collagen type XVIII alpha 1 chain)
- FAT1 (FAT atypical cadherin 1)
- CSF1R (colony stimulating factor 1 receptor)
- LOC536229 (paired box protein Pax-7)
- WNT3 (Wnt family member 3)
- HEYL (hes related family bHLH transcription factor with YRPW motif like)
- COL6A1 (collagen type VI alpha 1 chain)
- FGF3 (fibroblast growth factor 3)
- TGFB2 (transforming growth factor beta 2)
- TBX10 (T-box transcription factor 10)
- GLI1 (GLI family zinc finger 1)
- PTPRJ (protein tyrosine phosphatase receptor type J)
- CDC42 (cell division cycle 42)
- PAX6 (paired box 6)
- KLHL12 (kelch like family member 12)
- HEY1 (hes related family bHLH transcription factor with YRPW motif 1)
- FSCN2 (fascin actin-bundling protein 2, retinal)
- GLI2 (GLI family zinc finger 2)
- RAB23 (RAB23, member RAS oncogene family)
- STK4 (serine/threonine kinase 4)
- SCML2 (Scm polycomb group protein like 2)
- PAX3 (paired box 3)
